ZBTB48 (zinc finger and BTB domain containing 48)
Homo sapiens, ChEA3 tissue library, hematopoietic

Content: genes co-expressed with the factor in samples of this tissue

Co-expressed genes (300):
SRMP1, RP11-100E13.3, CTC-563A5.4, AC007327.6, RP11-175P19.2, SPATA19, RP11-51F16.9, RUFY4, MTND2P17, STK32B, RP11-272G22.3, POLR2KP1, KIF12, MTND2P23, MTND2P26, AC002429.4, RP11-301G21.1, SNX5P1, PSAT1P2, HINT1P2, TPT1P10, MTND2P14, RP11-733D4.2, RP11-193H5.8, LHX5,
MATCAP1, CABLES2, ARSDP1, MSANTD2, KB-1090H4.2, TBCAP1, RP11-1042B17.2, MTND1P14, FCF1P1, TERF1P3, MTND2P32, NPM1P37, HNRNPH1P3, RP1-308E4.1, DXO, COL11A2, MARK2, RNF139, CERS6, TBPL2, RAP1GDS1, LYPD3, CRMP1, CPB1, HNRNPA1P17,
ADIPOR1P2, RP11-956J14.2, DNM3, RP11-286H14.1, GRAMD4P7, MFSD8, MIIP, MTND2P9, C2orf69P3, GLYCTK, CTD-2561J22.2, EEF1GP4, ACD, CDKN2C, SDHDP6, RP11-23J9.7, SCNN1D, AC073063.10, PWWP2B, CDC42P1, ATP13A4, LANCL1, POT1, TWF2, ZNF384,
RP11-197B12.1, ARL2BPP10, COPE, RPL13A, WI2-2334D6.1, ZNF816-ZNF321P, RP11-314A15.2, MARCHF5, GTPBP6, ATP5F1B, STARD3, CNPY3, DUSP11, CMTM3, RP11-21C4.4, YIPF2, MRGBP, AF146191.6, DCLK2, RP11-216L13.17, CTC-250P20.2, RP11-712B9.6, AC093850.1, GRAP2, PPP1R9B,
INTS12, FES, MLLT10P2, SART1, NEURL4, ATP6AP1, INPPL1, OS9, USP20, TBXT, ICAM3, RIN3, ANO6, ZNF880, ARHGAP4, SLC75A1, FAM8A1, RAC2, RP11-417N10.5, CTD-2325K12.1, GBE1, ANAPC2, ARAP1, CSK, TSC22D4,
NMRAL1, NPEPL1, ACADS, ARHGEF1, SUN2, RNH1, FRMD8P1, ACOT8, ING4, PTMAP3, ARPC1B, LSP1, CLCN7, PYCR2, ARHGAP45, DPP7, RXFP1, STT3A, CSF2, DGKZ, RAP1GAP2, KCNAB2, HCLS1, ZNF263, PARP10,
PPP1R11P2, RPL34P3, CORO1A, AOAH, RP11-164N20.2, ZNF155, LIMD2, C4orf33, PRSS57, SRPK2, RPL39, DHX38, AMIGO3, TMC6, AC003006.7, RPL18, STAT6, CLASRP, SMARCD2, ATP6V1G1P3, ATP5F1AP7, RPL10A, EIF4H, HSD17B1P1, RP3-347M6.2,
RPL28, HDAC10, KLHDC3, RPL19, NME8, SLC38A10, OSBPL5, FER1L6, ACADVL, ZMIZ2, CICP14, SRSF5, MROH6, GMIP, FAU, DHX30, AC007390.4, RP11-320P11.1, DCAF15, GPR75-ASB3, ARFGAP1, RASGRP2, RALY, AC012314.1, AC012314.2,
AC012314.3, AC012314.4, AC012314.5, AC012314.6, UNC13D, UNC93B1, RP11-314A20.1, SHC1, PNPLA2, TSPAN32, HLA-A, LMF2, DLG4, CSNK1G2, GRK6, CHMP1A, NADK, LENG8, TELO2, CDC37, LGALS9, TMEM140, ARHGAP18, TERF1P4, CYBA,
WASH5P, CCDC181, CD244, RPL12, GRK2, AKT1, RNF166, MAPK8IP3, PREX1, EIF3CL, CD34, PLCB2, HLA-C, CPSF1, RP11-325L12.5, RPL10, EWSR1, AC093162.3, NUCB1, CCDC22, RHOT2, RPL32, DDX39B, ATXN7L3, FERMT3,
RP11-474C8.3, LRCH4, CARD9, PFKL, CD53, ELP5, STK11IP, DBNL, RP11-15B17.2, RPLP1, MYO1G, CSF1, ERP29, CIRBP, RP11-613F7.1, WAS, BRD2, MYO1F, PBXIP1, GNAI2, TCIRG1, CORO1B, ZNF768, RUSF1, FBRS,
WASH6P, CAPN1, FGD3, TYK2, GRN, SLC52A2, SNRNP70, ATP6V1B2, MLLT10P1, TRAF7, POLG, LRRC75B, PTPN6, TIMCC, CHPF2, MAP4K5, ARHGEF2, PIEZO1, RMP64, INO80E, PBX2, EEF1D, SPI1, PLXNB2, BAIAP2L2
